Organism: Homo sapiens
Source: Harmonizome dataset TargetScan Predicted Nonconserved microRNA Targets
Set type: microRNA
Association: target gene-microRNA associations predicted using nonconserved miRNA seed sequences
Measurement: association by computational motif search

Genes (674):
WDR33, HMGCS1, CHPF, TFDP2, CLEC5A, FAM168A, PRPF38B, PTX3, NUMBL, RPAIN, ZBTB11, PCDH11Y, WDR5B, ZNF292, ALPK1, LOC253044, OTOR, DBT, GPN2, PCDH11X, DAOA, AVPR1A, NPC2, STMN1, PRPS2,
TPH1, PNPO, ZNF561, CDK5RAP2, TSPAN5, SLK, IHH, PDE1A, ADTRP, PRORP, PROSER1, GSDME, MCHR2, APCDD1, GTF2A2, CHST12, RUNDC1, ZNF785, TMEM213, HLA-DOA, KDR, FGF5, ST6GALNAC6, ZCWPW2, TIMM22,
NECAB3, MASP1, MRPL19, PACC1, P2RY13, LMNTD1, CLEC12A, SYNJ2, HIP1R, ZNF394, TMC1, PIGS, PAQR7, ARSI, TIRAP, HCCS, GALNT10, RPL15, SLC19A4P, HBS1L, PML, STK24, DNALI1, C18orf54, SMAGP,
PGP, SH2D7, GLCE, SPTBN2, TKT, MS4A14, CACYBP, EPS8L2, MAGED4, ZNF510, MAGED4B, ZPLD1, SYTL5, TCN2, FUT6, PPY, PIK3C2A, MMACHC, LIN52, WNT2B, RPL13, EML2-AS1, NODAL, ZNF440, TLE2,
UBR2, ZNF865, MYOZ3, FNDC10, LAMP2, ZNF431, COL23A1, CPT2, TMEM38A, PDZD7, FAM184B, FBN3, CHST6, LRRC8B, HERC6, P4HTM, TRIM4, BYSL, GRIN2B, RNF135, CLDN19, ARSK, DMAC2, SCNN1B, ZNF43,
NMNAT1, CD300LB, ITGB1BP1, PIP5K1A, GPR12, PHF23, PIAS3, FAM86C1P, PTPN2, GP2, GTF2H2, USP54, PPM1B, DIP2A, MON1B, BMP8B, OTOA, DNAJC22, GBP1, TAOK3, CSAD, ACSS3, ORC5, FANCD2, GPX7,
TRIM74, MAP7D2, ZNF860, TRIM73, DCT, LYPD5, RCSD1, KRABD2, PIGT, CYB5R5, NLRP12, RPL7L1, ERBB3, ICA1, GRAP, DDX49, GON4L, IL20RB, HM13, VPS53, IL23R, VSTM1, PDE7A, SNHG28, DOCK8,
QNG1, ESYT3, ANKK1, IHO1, FAM86B1, ZBED8L, INIP, MMRN2, TRIM14, SETD5, CFAP74, QPRT, ZNF845, LEP, EIF2AK3, ZBED10P, ANKRD45, MTMR9, CFLAR, IFT22, B3GNT6, SPN, GOLGA6L1, SNTN, FGFR2,
TMEM156, CACNA2D4, SLC22A9, GLB1L, ADAT1, PRELID2, TRMT10B, FKBP5, RMND1, RRP7A, TASL, MPPED2, ZNF426, AS3MT, AGXT, GOLGA6L6, CBLL1, ABHD11, SSBP4, METTL6, PNPLA3, ST6GAL2, CYP1A2, TCEANC2, C2orf15,
RSL1D1, USP47, TBC1D32, SMYD4, PKHD1L1, PIWIL2, PRR11, TSTD3P, FKBP14, FAAP24, MFSD11, HYPK, CD68, ZNF669, GMEB1, CDH23, MGAT4A, COX18, DNAAF10, VSTM4, GRIPAP1, LCN10, SLC35E2A, SMIM11, KRIT1,
STX12, VIPAS39, ZNF665, TAF1A, FUT2, CSF2, MAB21L3, SUGP2, SEMA4B, RCC1L, EPHA2, LINC01205, DDX51, HEATR3, RPP30, SLCO2B1, CAMK1D, P3H4, NDUFA11, PALS1, CORO2A, JHY, CYP20A1, TTC24, ANKRD36B,
DUSP19, ZNF841, FBXL13, SPTLC1, CHST5, TRIM72, PRRG4, FBXO6, PLPP5, EEF2KMT, KLHL18, ZNF766, METTL2A, SWAP70, ERN2, TMBIM4, SLC6A2, C9orf85, SMIM14, KCTD20, KIAA1191, USP49, SLC44A4, LILRA6, XTBD1,
PVR, DCLRE1C, CCL5, SSTR2, MED18, MRPL57, GOLPH3L, ZNF716, OR2H1, TMC5, ZFP3, KREMEN1, DIABLO, TAGLN, TMEM53, SLAMF6, FUT1, SFTPA1, PDE10A, GTF2H2C, RASSF6, TET2, CNOT10, ZNF320, C12orf43,
WDR55, CRK, MINDY2, ISG20L2, REL, CACNB2, FOXD4L1, RFC2, C20orf203, MED19, PLIN5, FBXL9P, LAMC2, NUDT5, LIAS, ZNF277, FKTN, OSTM1, ZNF491, SLC2A3, FOXD4L6, ITPK1, ZNF816-ZNF321P, FAM81A, DHTKD1,
TADA2B, BCLAF3, HILPDA, SCN11A, HSH2D, FOXD4L5, RAB42, KIF11, ZBTB8A, FOXD4L3, FOXD4L4, CLNK, PRKN, C16orf95, SCIN, MCUR1, RUFY2, MTRFR, TMEM181, BBC3, FADS6, CTC1, RPS24, SLC66A1, TLR10,
CEMIP, FAM153B, C22orf46P, ST3GAL2, AGMO, FGL2, DAPK2, KCNMA1, TMEM41A, A2ML1, SHISA5, CMBL, PPIL6, MDC1, KCNJ11, CLEC17A, OPTN, IL10RB, PTAFR, YARS2, TMUB2, PSMD5, STPG3, PBLD, ST8SIA3,
SULT2A1, SIAH1, PPARD, STN1, LDB3, PTCD3, ADAMTS16, CPSF7, HTR1D, GALNT17, RNF185, TMEM267, STIM2, MCCC2, TIGD6, GNL3L, SLC31A1, MOG, EGR2, BORCS7, NR3C1, DMC1, FGD3, TMPRSS2, SLC2A6,
CWF19L1, CXorf38, ATF7IP2, UNC13B, TRIM65, TLR7, THUMPD3, ARF5, SH3PXD2B, LIX1, BORCS8, IFNAR1, BBX, SCRT1, NRK, DRC8, RFLNB, MBOAT2, ALDH1A2, ZFP91, FAM135B, KLHL26, TSR1, SEC22A, SIGLEC10,
BHMT2, NPHS1, CXCR1, KLHL1, CENPL, ITIH5, PLXNA1, SPPL3, MKRN1, DGKG, RRM2B, SPIRE2, ARHGEF6, KLC1, TAPT1, CA14, DCAF11, APOL2, CDAN1, BCAS1, ZBED1, DAPP1, GJB4, REV1, SLC35D4,
STARD9, NLRP8, UBE2A, KIF14, MCF2L, ODAPH, ZSWIM1, PLEKHG2, POFUT1, TMEM229B, EID2B, PIK3R3, GGCX, CCR6, ZNF483, SPATS2, SANBR, NTRK2, ORC6, TCF7, SH3YL1, DDX19A, MSH3, TMEM80, CXCR2,
PNPT1, DNASE2, SLC36A2, YPEL1, CC2D1B, TEX12, GPX8, LYPD1, GBP6, OR51E1, RNF207, OTUD6A, ZNF527, RET, CACNA1I, COX19, C1orf116, HNF1A, TMEM50B, ZNF543, SLC39A14, CAMSAP2, NMT2, STAMBP, IL17RA,
SCRN1, IDS, PABIR1, TVP23C, PECR, RNF222, TIPE3, MTHFD1, RAD9A, C3orf62, AP1S3, SLC12A4, DNAJC18, DNAJB12, RSAD2, CSRNP1, TFAP2A, PTGR2, LINC03042, IGF1, C20orf202, ZHX3, COPA, CTSC, MESD,
TRIM38, ISY1, HELZ2, MYO9B, PTPRJ, TMEM9B, ALKBH4, GJA1, ZNF761, AP5S1, CTPS1, PIPOX, RBPMS2, YKT6, RHOF, MPPE1, ZNF518B, CLCNKA, MAP3K1, CLCNKB, XDH, ATM, GOLGA2, FAM124B, DCUN1D3,
SETD6, NPHP3, GPR155, PEX26, NKAPD1, AP3M1, STKLD1, CD99, COLQ, ZMYM5, GTPBP2, KLB, TRIM39, FBLIM1, RTL4, GPKOW, DRD1, RBMX, SLC26A1, GLTP, SLC35B4, ADA2, DRAM2, OPRM1, PDCD2,
ANXA5, ELP5, RSRC2, POLH, PTF1A, PLEKHA5, CHN2, TMPRSS13, RIPOR2, PIK3R2, NFX1, VPS4B, DEGS1, ADPRHL1, MRPL43, S1PR3, CD36, HORMAD2, ELMOD3, GABRB3, TMEM184C, SH3BGRL2, BTD, SHPK, KRTAP11-1,
ZNF595, MRPL52, PDRG1, RDH11, SPRED1, COX20, GATAD1, ASB13, FBXO17, UPK1B, DBF4, NAA16, WIPF3, WBP2, ELMOD1, ZDHHC15, ULBP1, MSL1, CPQ, HIP1, BAG1, TMPO, NUP43, DISC1, QSER1,
GCSAML, PI4K2B, NKPD1, IGSF11, ARGFX, SLC38A12, SEPTIN11, KALRN, KLK11, PLEK2, CNTLN, OCLN, F5, LAX1, CYP27B1, MOXD1, LUZP2, MYBPHL, NOP14, MATR3, ESYT2, DGKB, ZNF568, TK2

Set: hsa-miR-4435
Link: http://www.targetscan.org/cgi-bin/targetscan/vert_70/targetscan.cgi?mirg=hsa-miR-4435
